regulation of receptor internalization (GO:0002090)
Danio rerio, FishEnrichr library GO Biological Process GeneRIF

Set type: genes linked to the term through PubMed papers that mention both

Genes (17):
- 192346
- ackr3b (atypical chemokine receptor 3b)
- cxcl12a (C-X-C motif chemokine ligand 12a)
- cxcr7 (chemokine (C-X-C motif) receptor 7b)
- dkk1b (dickkopf WNT signaling pathway inhibitor 1b)
- dkk2 (dickkopf WNT signaling pathway inhibitor 2)
- dla (deltaA)
- grk3 (G protein-coupled receptor kinase 3)
- hhip (hedgehog interacting protein)
- hs3st4 (heparan sulfate-glucosamine 3-sulfotransferase 4)
- kremen1 (kringle containing transmembrane protein 1)
- lrp6 (low density lipoprotein receptor-related protein 6)
- mib1 (MIB E3 ubiquitin protein ligase 1)
- notch1a (notch receptor 1a)
- s1pr2 (sphingosine-1-phosphate receptor 2)
- shha (sonic hedgehog signaling molecule a)
- smo (smoothened, frizzled class receptor)
